# NUAK1 (NUAK family kinase 1)

Organism: Homo sapiens
Source: KEA3, mentha library
Content: binding partners from mentha

Interacting proteins (23):
- APP (amyloid beta precursor protein)
- BTRC (beta-transducin repeat containing E3 ubiquitin protein ligase)
- CUL1 (cullin 1)
- ELAVL1 (ELAV like RNA binding protein 1)
- FBXO25 (F-box protein 25)
- FBXW11 (F-box and WD repeat domain containing 11)
- IGHA2 (immunoglobulin heavy constant alpha 2 (A2m marker))
- KRT77 (keratin 77)
- LATS1 (large tumor suppressor kinase 1)
- PLK1 (polo like kinase 1)
- PPP1CB (protein phosphatase 1 catalytic subunit beta)
- PPP1CC (protein phosphatase 1 catalytic subunit gamma)
- PPP1R12A (protein phosphatase 1 regulatory subunit 12A)
- PPP1R12B (protein phosphatase 1 regulatory subunit 12B)
- PPP1R12C (protein phosphatase 1 regulatory subunit 12C)
- PRKAA1 (protein kinase AMP-activated catalytic subunit alpha 1)
- PRKAR1A (protein kinase cAMP-dependent type I regulatory subunit alpha)
- PRPSAP1 (phosphoribosyl pyrophosphate synthetase associated protein 1)
- S100A8 (S100 calcium binding protein A8)
- S100A9 (S100 calcium binding protein A9)
- SKP1 (S-phase kinase associated protein 1)
- SRRM2 (serine/arginine repetitive matrix 2)
- USP9X (ubiquitin specific peptidase 9 X-linked)
